GO term: U11 snRNP
Species: Drosophila melanogaster
Database: Gene Ontology annotations
Description: A ribonucleoprotein complex that contains small nuclear RNA U11, a heptameric ring of Sm proteins, as well as several proteins that are unique to the U11 snRNP, most of which remain associated with the U11 snRNA both while the U11 snRNP is free or assembled into a series of spliceosomal complexes.
Identifier: GO:0005692
Synonyms: snRNP U11
Parent terms: is a spliceosomal snRNP complex
Aspect: cellular component
Evidence codes: IDA direct assay; IEA electronic annotation

Genes annotated directly (1):
- snRNA:U11 (small nuclear RNA U11): part of, IDA PMID:15210936; IEA
